Set: Epidermal nevus vitamin D resistant rickets
Species: Homo sapiens
Database: Enrichr library Rare Diseases AutoRIF ARCHS4 Predictions
Set type: genes associated with a disease
Resource: https://amp.pharm.mssm.edu/geneshot/

Genes (200):
UBQLN1, CACNG4, PI4K2A, TTYH3, TMEM158, NRP2, MAP6, DYNLL2, LGMN, AFF4, UBE2Q1, BOD1, CD276, TRAF1, IL6, AGAP3, CYP1B1, GRAMD1A, NFKB1, SEMA6B, CCR5, PFDN6, SRC, FSCN1, RNF19B,
ETF1, FNIP2, ZNF664, CD274, PTPN1, ATF5, IL1B, GPR137B, PURB, CDC42BPB, RAB35, CBX1, GNA12, SZRD1, FAM50A, FUBP3, COL10A1, RP11-283C24.2, ESR1, IL10, ARF3, CDKN1A, SRXN1, TRIM37, PIM3,
IL27, NACC1, YBX1, NIPAL4, SLC2A6, ZC3H12A, SPSB1, DPYSL3, LAMP1, CSDE1, YTHDF1, TICAM1, RELB, CAPNS1, DDX23, BASP1, PPIF, IGSF3, RAC1, IER3, MREG, C1orf122, TCAF1, GPR84, EHD1,
LILRB4, LHFPL2, YWHAG, PLEKHM2, ELK1, CHMP4B, MEPE, SERPINB2, FLVCR2, TMEM51, AMPD3, HNRNPUL2, CXCL8, CXCL3, SLAMF1, SPHK1, TBC1D9, EPOP, ACOD1, MAPKAPK2, TOP1, SLC15A3, GDI1, SOST, IBSP,
CTSZ, NCOA3, TNIP3, KPNB1, SLC16A6, MAP2K1, TNF, ZNRF2, ABTB2, SLAMF7, UBTD2, CD40, CD80, RAD23B, VAV2, ARL8A, GPR107, PLAUR, GNB1, CNIH2, HDGF, TNFSF9, GCH1, FAM168B, PKM,
SNX9, NFKB2, DUSP5, YKT6, MMP9, MAFF, MMP14, LMNB1, UBE2Z, APH1A, ZNF302, AP3D1, IL1RN, CH507-9B2.1, LACTB, INSIG1, TRIP10, CTSL, ACVR1B, NEURL3, AP1S1, RP11-325O24.5, NINJ1, ARPP19, ANKRD52,
IRF2BPL, TNIP1, RAB7B, MAFG, GSK3B, CCRL2, UBE2E1, LIMK1, GSK3A, ICAM1, STK24, PAFAH1B1, METRNL, LSS, DNAJC5, B4GALT5, CCL3L3, MAP4K4, PFKFB3, USP12, MSANTD3, GMFB, TRIP12, USP32, ADORA2A,
VPS37C, PI4K2B, COXFA4L3, CCDC6, ATP13A3, DMP1, GRINA, CSF3, MAPK6, IRAK2, TSPAN33, CHD4, CYP27B1, NECTIN2, ARCN1, DOT1L, TENT4A, MMP19, CTSB, CHAD, LSM14B, CLTC, TPM4, NFKBIE, KIF5C
